GO term: axon regeneration
Species: Bos taurus
Database: Gene Ontology annotations
Description: The regrowth of axons following their loss or damage.
Identifier: GO:0031103
Parent terms: is a neuron projection regeneration; is a response to axon injury; is a axon development
Child terms with annotated genes: peripheral nervous system axon regeneration (2)
Aspect: biological process
Evidence codes: IBA biological aspect of ancestor

Genes annotated directly (1):
- A0A3Q1MWG2: involved in, IBA

Further genes annotated to more specific terms (2):
- NEFL (neurofilament light chain)
- APOD (apolipoprotein D)
